# bicarbonate transport (GO:0015701)

Organism: Mus musculus
Source: miEAA, GO Annotations indirect mature

microRNAs (26):
mmu-let-7b-5p, mmu-miR-5114, mmu-miR-541-5p, mmu-miR-5133, mmu-miR-466i-5p, mmu-miR-764-5p, mmu-miR-153-3p, mmu-miR-466l-5p, mmu-miR-324-3p, mmu-miR-26a-5p, mmu-miR-190a-5p, mmu-miR-1981-5p, mmu-miR-3475-3p, mmu-miR-3473c, mmu-miR-466k, mmu-miR-1894-3p, mmu-miR-343, mmu-miR-1971, mmu-miR-297a-5p, mmu-miR-181a-5p, mmu-miR-124-3p, mmu-miR-7b-5p, mmu-miR-466d-5p, mmu-miR-758-3p, mmu-miR-24-3p,
mmu-miR-15a-5p
